# Metabolic symptoms

Organism: Homo sapiens
Source: DisGeNET, all sources
Class: Sign or Symptom

Score below 0.1, mostly text-mined (9):
CDH13, ETFDH, HSD11B2, PRKAA1, PRKAA2, PRKAB1, SLC5A2, SLC22A5, ADIPOQ

UMLS: C0476237
